# gastrin

Organism: Homo sapiens
Source: Harmonizome dataset GeneRIF Biological Term Annotations
Set type: biological term
Association: gene-biological term associations from literature-supported statements describing functions of genes
Measurement: association by literature curation

A family of gastrointestinal peptide hormones that stimulate the secretion of gastric acid. Gastrin is found primarily in three forms: gastrin-34 ('big gastrin'), gastrin-17 ('little gastrin') and gastrin-14 ('minigastrin'). (Chemical Entities of Biological Interest Ontology, CHEBI_75436)

Genes (60):
AKT1, ASCC1, BAX, CASR, CCK, CCKAR, CCKBR, CCND1, CHGA, CREB1, CRHR1, CXCL8, EGFR, EGR1, FAS, FASLG, GAST, GHRL, GRP, GRPR, HBEGF, HDC, HIF1A, HRAS, IL1B,
ITGAV, JAK2, KCNQ1, MAP3K1, MAPK1, MAPK3, MAZ, MEN1, MLN, MMP9, NEWENTRY, NFKB1, NR4A2, PGA3, PGC, PIK3CG, PPARG, PRKD3, PSMB1, PTGS2, PTHLH, PTK2, RAF1, SELP, SERPINB2,
SMAD7, SP1, SST, STAT3, TACR1, TFF1, TFF2, TP73, TRIP4, VCAM1
